divalent metal ion transport
Mus musculus, miEAA, miRPathDB GO Biological process mature

microRNAs (2):
mmu-miR-151-5p, mmu-miR-1912-3p
